Organism: Aspergillus nidulans FGSC A4
Source: Gene Ontology annotations
Aspect: biological process
Evidence codes: IBA biological aspect of ancestor

Genes annotated directly (3):
- ANIA_08422 (MARVEL domain-containing protein): involved in, IBA
- ANIA_07683 (MARVEL domain-containing protein): involved in, IBA
- efr3: involved in, IBA

Further genes annotated to more specific terms (8):
ANIA_10404, ANIA_03122, ANIA_05912, ANIA_05705, sfh5, ANIA_00634, ANIA_03098, ANIA_02222

GO term: protein localization to plasma membrane
A process in which a protein is transported to, or maintained in, a specific location in the plasma membrane.
Identifier: GO:0072659
Parent terms: is a protein localization to membrane; is a protein localization to cell periphery
Child terms with annotated genes: Golgi to plasma membrane protein transport (8)
